Organism: Mus musculus
Source: UniBind robust binding sites (part 2 of 4)
Method: ChIP-seq peaks with a well-placed motif match, within 1000 bases of a transcription start site; from most of the collection's experiments

Genes with a site, most supported first, continued:
ENSMUSG00000046747, ENSMUSG00000092949, Trappc6b, Mia2, Mis18bp1, Rps29, ENSMUSG00000099021, ENSMUSG00000105788, ENSMUSG00000106279, 9330151L19Rik, Gm49383, Nemf, ENSMUSG00000099250, ENSMUSG00000105145, ENSMUSG00000105398, Arf6, ENSMUSG00000052673, Gm3086, Pygl, F730035M05Rik, ENSMUSG00000112950, ENSMUSG00000114028, Lrrc9, Dhrs7, Six4,
Slc38a6, Gm8075, Gm39473, Rhoj, Wdr89, Sgpp1, Mthfd1, Gm47525, Zbtb1, Hspa2, 4930426I24Rik, Plekhg3, Mir5135, Rab15, Vti1b, Zfp36l1, ENSMUSG00000097729, Actn1, Susd6, Gm47941, Srsf5, ENSMUSG00000112880, Med6, Map3k9, ENSMUSG00000113303,
Rbm25, Psen1, Acot4, ENSMUSG00000113475, Acot6, Pnma1, Entpd5, Bbof1, Abcd4, Acyp1, Zc2hc1c, Flvcr2, Ttll5, Erg28, Ift43, 4732487G21Rik, ENSMUSG00000091942, Tmed8, Samd15, Noxred1, Vipas39, Slirp, ENSMUSG00000079036, Snw1, Dio2,
Gm26512, Sel1l, Flrt2, Galc, Gm47439, Gpr65, Spata7, Ptpn21, Eml5, Nrde2, Ttc7b, Gm48585, Rps6ka5, Gm36756, Ccdc88c, Gm20702, Cpsf2, Ndufb1, Gm25203, Golga5, Lyset, Moap1, ENSMUSG00000090185, Gm45777, Ifi27,
Syne3, Gm47650, Glrx5, ENSMUSG00000113722, Papola, Vrk1, Ccnk, Setd3, Dync1h1, Gm35558, ENSMUSG00000098618, Hsp90aa1, Zfp839, Tecpr2, Cinp, Gm48405, Ankrd9, Rcor1, Amn, ENSMUSG00000097081, Gm266, Trmt61a, Gm15996, Klc1, Kif26a,
Tmem179, Inf2, Akt1, Cep170b, Clba1, Gm47474, ENSMUSG00000113830, Mir6941, Btbd6, Tex22, Crip1, Tedc1, Ighj4, Ighj1, Ighd4-1, Ighv1-5, ENSMUSG00000098357, ENSMUSG00000104422, Ighv1-42, Ighv8-6, ENSMUSG00000094787, Ighv1-58, ENSMUSG00000102313, ENSMUSG00000102332, ENSMUSG00000099299,
Gm18340, ENSMUSG00000106601, ENSMUSG00000106599, Ighv1-74, Ighv1-77, Gm5034, ENSMUSG00000105123, ENSMUSG00000096150, Ptprn2, Rapgef5, Gm48838, Asb13, ENSMUSG00000114091, Idi1, Gm48574, Gtpbp4, Dip2c, Chrm3, Mtr, Actn2, Lgals8, Ero1b, Gpr137b-ps, Gpr137b, Lyst,
Gng4, ENSMUSG00000113290, Cdk13, Epdr1, Sfrp4, Elmo1, Aoah, Zscan26, Zkscan4, H4c11, H4c12, H2ac15, H2bc15, ENSMUSG00000105580, H2bc22, H2ac22, ENSMUSG00000106281, H4c17, ENSMUSG00000105256, H4c18, Mir1983, Zfp184, Gm11280, Pom121l2, ENSMUSG00000113440,
ENSMUSG00000104750, H4c8, Gm11335, H3c8, ENSMUSG00000105109, Hfe, H3c3, H2ac5-ps, ENSMUSG00000106595, H4c1, Trim38, Slc17a4, Scgn, Cmah, ENSMUSG00000084788, Gmnn, BC005537, Acot13, Tdp2, Mrs2, ENSMUSG00000113216, E2f3, Irf4, Gm29675, Gm22330,
Foxq1, Gm11382, Serpinb6a, 1110046J04Rik, Gm17083, Tubb2a, 4930447K03Rik, Tubb2b, Eci3, Gm40910, Gm47217, Gm48703, Cdyl, Gm47709, Gm47731, ENSMUSG00000100022, ENSMUSG00000114665, Riok1, Cage1, Bloc1s5, Gm47400, Slc35b3, ENSMUSG00000096932, Tfap2a, Gcnt2,
Tmem14c, Mak, Elovl2, Gm10790, ENSMUSG00000100071, Tbc1d7, Ranbp9, Gm34084, Gm47460, Nup153, Kif13a, Tpmt, Kdm1b, Gm48581, Zfp169, ENSMUSG00000053181, ENSMUSG00000095214, Rpl17-ps6, Fam120a, Susd3, Fgd3, Bicd2, Fbxw17, Spin1, Syk,
Gm2762, Drd1, Gm16578, 4833439L19Rik, Higd2a, Nop16, Cltb, Faf2, Hk3, Nsd1, Mxd3, Lman2, Prr7, B4galt7, Txndc15, Gm25148, Tgfbi, Hnrnpa0, Idnk, Gm48295, Gm48441, Qng1, 4930528D03Rik, Isca1, ENSMUSG00000089875,
Dapk1, Ctla2b, Gm49392, Gm3604, ENSMUSG00000095876, Platr25, ENSMUSG00000113257, Mir27b, Mir23b, Mir3074-1, Mir24-1, Habp4, Cdc14b, Prxl2c, Ctsl, Gm7712, Uqcrb, Ramacl, Ptdss1, Mterf3, Zfp708, Gm28557, Zfp759, Zfp455, Zfp458,
Zfp457, Gm17039, Gm28044, Zfp953, Zfp874a, Gm38307, Zfp87, Gm26965, ENSMUSG00000044081, Zfp65, ENSMUSG00000052909, Zfp493, Krabd5, 4930525G20Rik, Tent4a, D030007L05Rik, Lpcat1, Clptm1l, Ahrr, Pdcd6, Sdha, Ccdc127, Lrrc14b, Zfp72, Rhobtb3,
Gpr150, Arsk, Skic3, Mctp1, Arb2a, ENSMUSG00000089827, 9330111N05Rik, Gm4211, Gm48566, Adgrv1, Polr3g, Mblac2, Edil3, Fam151b, Tent2, Homer1, Arsb, Gm47210, ENSMUSG00000093106, Gm47216, Lhfpl2, F2rl1, ENSMUSG00000113631, Poc5, Polk,
Cert1, Hexb, Enc1, Lncenc1, Gm5086, Ankra2, Utp15, Foxd1, ENSMUSG00000062461, Gm35215, ENSMUSG00000114414, ENSMUSG00000114282, Smn1, Naip1, Ccdc125, Cdk7, Erbin, Gm47851, Cwc27, Srek1ip1, Lrrc70, ENSMUSG00000042590, Kif2a, 3830408C21Rik, Elovl7,
Pde4d, Plk2, ENSMUSG00000114307, Gm38397, Map3k1, ENSMUSG00000085204, ENSMUSG00000114536, Plpp1, Mtrex, Dhx29, Ccno, Mir449a, Mir449b, Gm18945, Gm48300, ENSMUSG00000114369, Zbtb35, Tcstv6a, Dnase1l3, Pdhb, Kctd6, Atxn7, Psmd6, Thrb, ENSMUSG00000084722,
Ube2e2, Nid2, Rtraf, Saysd1, ENSMUSG00000114937, Dnajc9, Sec24c, Chchd1, ENSMUSG00000097577, Ndst2, Ap3m1, Samd8, Polr3a, Gm26660, Anxa11, Appl1, Arhgef3, ENSMUSG00000093034, Ccdc66, Selenok, Gm50467, Sfmbt1, Glt8d1, Spcs1, Pbrm1,
Gnl3, Nt5dc2, Bap1, Phf7, Sh3bp5, Gm49252, Eaf1, Mettl6, Ankrd28, Dph3, Oxnad1, Ercc6, Drgx, Tmem273, Wdfy4, Gm49029, Arhgap22, Gm49024, Wapl, ENSMUSG00000115007, Ghitm, Tspan14, Prxl2a, ENSMUSG00000089901, Txndc16,
Gpr137c, Styx, Ddhd1, Mir5131, Cgrrf1, ENSMUSG00000061510, Gch1, Mapk1ip1l, ENSMUSG00000114977, Gm49189, Fbxo34, Gm49302, ENSMUSG00000021846, Gm49156, Naa30, Klhl33, Gm49038, Rnase4, Ang, Rnase6, Mettl17, Slc39a2, Zfp219, Gm49086, Or4e2,
ENSMUSG00000106481, Trav15-1-dv6-1, Trav4-4-dv10, ENSMUSG00000105090, Trav22, Abhd4, Mrpl52, Prmt5, Mir686, Psmb5, Acin1, Homez, Ngdn, ENSMUSG00000072492, ENSMUSG00000100162, Ap1g2, Pck2, Dcaf11, ENSMUSG00000053588, Tm9sf1, Gm49747, Mdp1, Tinf2, Gm49067, Rabggta,
Dhrs1, Nop9, Nfatc4, Rnf17, Mphosph8, Btf3-ps18, Zmym2, Cryl1, Ift88, Il17d, Xpo4, Sap18, Mir3077, Mtmr6, Spata13, Tnfrsf19, Sacs, Kpna3, ENSMUSG00000097997, ENSMUSG00000098626, ENSMUSG00000102151, Dleu7, Xkr6, Pinx1, Kif13b,
Fzd3, Zfp395, Gm48449, Elp3, Nuggc, Pbk, Ccdc25, Ptk2b, ENSMUSG00000114618, Dpysl2, Gm5464, Ppp2r2a, ENSMUSG00000080432, Chmp7, Pdlim2, Sorbs3, Gm49417, Slc39a14, Dmtn, Mlnr-ps, Gm49293, Gm41206, Gm4606, ENSMUSG00000115085, Cysltr2,
Med4, Htr2a, Gm4278, Lcp1, ENSMUSG00000089733, Cog3, Tpt1, Gm4285, Gpalpp1, Nufip1, Tsc22d1, Gm30246, Gm49001, Dnajc15, Vwa8, Kbtbd7, Elf1, Diaph3, Dach1, Tbc1d4, Commd6, Uchl3, ENSMUSG00000114980, Scel, Ndfip2,
Spry2, Gm31072, 1700100I10Rik, Abcc4, Gm22379, Dock9, Gpr18, Gpr183, Ggact, 4930594M22Rik, Oxct1, ENSMUSG00000087221, Gm49093, Rictor, Lifr, Wdr70, Cplane1, Spef2, Gm10389, Rai14, 4930556M19Rik, Amacr, Tars1, Zfr, Mtmr12,
Gm48956, Retreg1, Zfp622, ENSMUSG00000115543, Otulin, ENSMUSG00000115641, Ropn1l, Gm49208, Marchf6, Cct5, Atpsckmt, Cpq, Matn2, Rpl30, ENSMUSG00000115685, Rida, Pop1, Pabpc1, Gm49262, Gm49282, Gm10384, Gm41300, Gm34529, Ncald, ENSMUSG00000115009,
2310043O21Rik, Gm16291, Gm49254, Oxr1, Gm24751, Angpt1, ENSMUSG00000097805, Sybu, Trps1, Mir1907, Ext1, Mtbp, Mrpl13, Sntb1, Tbc1d31, 9130401M01Rik, Zhx1, Gm29394, Atad2, Fbxo32, Gm15943, Klhl38, Fam91a1, Tmem65, Ndufb9,
Tatdn1, Zfp572, Gm7708, Gm48947, Pvt1, ENSMUSG00000098998, ENSMUSG00000098308, ENSMUSG00000101167, Asap1, Dnaaf11, Zfat, ENSMUSG00000093387, Ago2, Slc45a4, ENSMUSG00000099958, Them6, ENSMUSG00000100880, Ly6a, Gm28069, Mafa, Gm9568, Pycr3, Gfus, Scrib, Puf60,
Plec, Grina, Exosc4, Catsperq, Adck5, Cpsf1, Slc39a4, Tonsl, Slc33a2, Zfp251, Rpl8, Txn2, Il2rb, Sh3bp1, Triobp, ENSMUSG00000116287, Micall1, Gm10863, Tmem184b, Csnk1e, Josd1, Apobec3, ENSMUSG00000116125, Rpl3, ENSMUSG00000105167,
Gm24204, Mir6957, Sack1f, Tnrc6b, Adsl, Rbx1, Gm49406, ENSMUSG00000080527, L3mbtl2, Zc3h7b, Aco2, Phf5a, Shisa8, Septin3, Naga, Pheta2, Ndufa6, Mir3080, Rrp7a, Cyb5r3, ENSMUSG00000116338, Arfgap3, ENSMUSG00000075511, Gm46495, Parvb,
Parvg, 5031439G07Rik, Ppara, Cdpf1, Gramd4, Tbc1d22a, Creld2, Alg12, Tubgcp6, Hdac10, Mapk12, Plxnb2, Ppp6r2, Sco2, Chkb, ENSMUSG00000079242, Gm44502, Cpne8, Slc2a13, Gxylt1, Twf1, Gm49173, Asb8, Ddx23, ENSMUSG00000097414,
Ddn, Gm49437, ENSMUSG00000116506, Gm49442, Tuba1b, ENSMUSG00000116223, Tuba1c, Cers5, Lima1, Gm49494, Gm49474, Pou6f1, Gm49492, Smagp, Cela1, Galnt6, Acvr1b, Nr4a1, Pfdn5, Sp1, Tarbp2, Hoxc13, Hoxc5, Mir615, Hoxc4,
D930007P13Rik, Cbx5, Zfp385a, Zfp263, Naa60, Gm20695, ENSMUSG00000005983, Ift38, ENSMUSG00000103481, Trap1, Adcy9, Gm15885, Pam16, Nmral1, Hmox2, Gm15835, Mgrn1, Smim22, Rogdi, Sec14l5, Eef2kmt, Mettl22, Usp7, Gm25805, Emp2,
Ciita, Dexi, Litaf, Zc3h7a, Rsl1d1, 2610020C07Rik, Parn, Gm15868, Cep20, Abcc1, Mzt2, Spidr, Dnm1l, ENSMUSG00000089861, Fgd4, Gm49595, Mapk1, Ypel1, 2610318N02Rik, Mir130b, Mir301b, ENSMUSG00000096434, Hic2, Gm49573, Crkl,
Gm49684, Klhl22, AA914427, Slc25a1, Dgcr6, Prodh, Rtn4r, Gnb1l, Rtl10, 4930588K23Rik, 2510002D24Rik, Gm28539, Yeats2, Parl, Cyp2ab1, Abcc5, Psmd2, Polr2h, Magef1, Map3k13, 1300002E11Rik, Gm49607, Tmem41a, Liph, Senp2,
Igf2bp2, Gm49582, 9230117E06Rik, ENSMUSG00000084511, Dgkg, Masp1, Rtp4, Gm45338, Gm46545, Lpp, 4632428C04Rik, Hes1, Xxylt1, Bdh1, Gm15743, Ncbp2, Ncbp2as2, Senp5, Gm15729, Tm4sf19, Dynlt2b, Pcyt1a, Tfrc, Lrch3, Osbpl11,
Snx4, Heg1, ENSMUSG00000116916, Itgb5, Umps, Gm15829, ENSMUSG00000086324, Fam162a, Mix23, Fbxo40, Rabl3, Gtf2e1, Lrrc58, Pla1a, Cd80, Poglut1, Tmem39a, B4galt4, Igsf11, Gm9968, Qtrt2, Rmp64, Cd200r4, Btla, Gm15591,
Plcxd2, Ift57, Cd47, Ccdc54, 4930542D17Rik, Alcam, ENSMUSG00000102101, Pcnp, Gm22422, Gm20942, 1700022E09Rik, Riox2, Gm9584, Chmp2b, Samsn1, Mir99ahg, Gm21816, Gm37606, D16Ertd472e, Mir155hg, Mrpl39, Hemk2, Ltn1, Gm22808, Bach1,
Tiam1, Scaf4, Hunk, Mis18a, Il10rb, Tmem50b, ENSMUSG00000085337, Donson, Gm10785, ENSMUSG00000116964, Gm49722, 1810053B23Rik, Gm49725, Setd4, Cbr3, Hlcs, Pigp, Ttc3, Vps26c, Dyrk1a, 1600002D24Rik, Psmg1, Brwd1, ENSMUSG00000117289, Hmgn1,
Lca5l, Zbtb21, Snx9, ENSMUSG00000076038, Tmem181a, Ezr, Tagap1, ENSMUSG00000023809, Cep43, Mpc1, T2, 6530411M01Rik, 4930452A19Rik, Agpat4, Map3k4, 4732491K20Rik, Mas1, Sod2, Tcte2, Afdn, Gm49936, Phf10, Dll1, Gm6712, Zfp160,
Zfp53, Zfp52, 9330136K24Rik, Zfp948, Zfp983, ENSMUSG00000117070, Zfp820, Zfp995, Zfp945, 9530082P21Rik, Flywch2, Srrm2, Prss21, Pdpk1, Rnps1, D330041H03Rik, Npw, Zfp598, Tbl3, Spsb3, Nubp2, Ift140, Cramp1, Ube2i, Sox8,
Cerox1, Ciao3, Metrn, Rhbdl1, Mcrip2, Wfikkn1, Pigq, Rab11fip3, ENSMUSG00000049124, Pdia2, Arhgdig, Fam234a, Gm50274, Ergic1, Phf1, Mir3083, Ggnbp1, Gm26724, Gm49773, Hmga1, Gm49774, Smim29, ENSMUSG00000116884, Ilrun, Taf11,
Anks1, Gm49802, Tcp11, Gm50238, Def6, Gm49874, Fance, Fkbp5, Srpk1, ENSMUSG00000087693, Pxt1, Srsf3, Gm16196, ENSMUSG00000117007, Trp53cor1, Gm36199, Gm26885, Cmtr1, Ccdc167, ENSMUSG00000117434, Glo1, ENSMUSG00000118119, Ubash3a, Gm38099, Cbs,
ENSMUSG00000097305, Wiz, ENSMUSG00000084600, Cyp4f17, Zfp811, Gm26693, Myo1f, Hnrnpm, Angptl4, Ndufa7, Rps28, Zbtb22, Tapbp, Gm19412, ENSMUSG00000092512, AA388235, Ring1, Mir219a-1, Gm26940, Mir219c, H2-Oa, Brd2, H2-DMa, Gm20493, Tap1,
Psmb9, Psmb8, H2-Aa, H2-Ea, Btnl1, Ppt2, Gm20460, Gm20461, Atf6b, Tnxb, Zbtb12, Ehmt2, Neu1, Hspa1l, Hspa1a, Vars1, Ly6g6e, Abhd16a, Csnk2b, Gpank1, Lst1, Mir6973a, Atp6v1g2, Nfkbil1, Ddx39b,
Gm25128, H2-Q4, ENSMUSG00000079505, ENSMUSG00000092219, Tubb5, Ppp1r18, Mrps18b, Ppp1r10, Mir1894, Abcf1, H2-T22, Gm6034, H2-T13, ENSMUSG00000092366, ENSMUSG00000092457, ENSMUSG00000092317, Trim39, Gm20452, Polr1has, Polr1h, Or5v1, Or5v1b, Crisp2, Cd2ap, Tnfrsf21,
Pla2g7, Enpp5, Runx2, Cdc5l, B230354K17Rik, Gm25008, 4930542M03Rik, Mrps18a, Gtpbp2, Polr1c, Yipf3, Lrrc73, Cul9, Cul7, Gnmt, Cnpy3, Gm20517, Bysl, Med20, Frs3, Gm21981, Foxp4, Trem4, Trem3, Treml2,
Treml6, Treml1, Lrfn2, Gm49901, Dazl, Plcl2, Gm31143, Satb1, Adgre4, Mir6977, Micos13, Crb3, Trip10, Gm46575, Fer, A930002H24Rik, Gm17133, Tmem232, Ppp4r1, Ralbp1, Gm49871, ENSMUSG00000117335, Washc1, Rab12, ENSMUSG00000117315,
Emilin2, Gm18738, Spdyaos, Gm49881, Memo1, Dpy30, Gm31328, Nlrc4, Gm31645, Birc6, Ttc27, Rasgrp3, Strn, Qpct, Rmdn2, Cyp1b1, Hnrnpll, Dhx57, Arhgef33, Gm10190, Gm19689, Kcng3, Haao, Gm19696, Zfp36l2,
ENSMUSG00000096415, Thada, Plekhh2, Prepl, Camkmt, Gm18832, Rhoq, ENSMUSG00000117628, ENSMUSG00000117486, ENSMUSG00000117361, Gm22542, Nrxn1, Gm20939, Crem, Cul2, Gm50024, Jcad, Svil, Rab18, Gm18763, Wac, ENSMUSG00000117505, Thoc1, Rock1, Snrpd1,
Mib1, Rbbp8, Gm50069, Cables1, Mir1901, ENSMUSG00000097440, Gprasp3, Npc1, Gm29199, Taf4b, Rnf138, Garem1, Zscan30, Ino80c, Rmp24, Rprd1a, Mocos, ENSMUSG00000091561, Iws1, Map3k2, ENSMUSG00000097413, Gypc, Wdr36, Stard4, Epb41l4aos,
Gm23639, Apc, Srp19, Cdc25c, ENSMUSG00000097755, Etf1, Hspa9, Sil1, Gm50149, Prob1, Gm41693, ENSMUSG00000118358, ENSMUSG00000080529, Cystm1, Sra1, Slc35a4, Apbb3, BC037039, Gm38182, Gm29994, Pcdh1, Spry4, ENSMUSG00000118257, Gm50397, Lars1,
Ccdc112, Ap3s1, Atg12, Gm49972, Commd10, ENSMUSG00000117588, ENSMUSG00000093158, Gm49975, Dtwd2, Gm16283, Tnfaip8, Hsd17b4, Snx24, Prdm6, Gm19466, Csnk1g3, Gm4221, Gm37337, Prrc1, Slc12a2, Slc27a6, Isoc1, Synpo, Rps14, Cd74,
Camk2a, Hmgxb3, Gm46637, Lncbate10, Arhgef37, Mir145a, Grpel2, 1500015A07Rik, Gm9949, Nars1, Nedd4l, ENSMUSG00000114210, Gm50368, Oacyl, Pmaip1, Chmp1b, Gm50169, Tubb6, Spire1, Cep192, 4930549G23Rik, Rnmt, Mims1, Tcf4, Mbd2,
Mbd1, Acaa2, ENSMUSG00000088689, Gm23119, Ctif, Zbtb7c, Pias2, F830208F22Rik, Siglec15, Naa12, Txnl4a, Ctdp1, Gm41790, Nfatc1, Atp9b, Gm26012, ENSMUSG00000117888, 4930445N18Rik, Zfp516, 4930592I03Rik, Cyb5a, ENSMUSG00000089744, Socs6, Gm50307, Cpt1a,
Tesmin, Ppp6r3, Lrp5, Tcirg1, Gm50327, Gstp3, Pitpnm1, Aip, Tmem134, Coro1b, Rad9a, Gm30082, Mir6985, Ssh3, Ankrd13d, A930001C03Rik, Lrfn4, Rce1, Rbm4b, Ctsf, Peli3, Mrpl11, LOC132660285, Pacs1, Cst6,
Eif1ad, Banf1, Tsga10ip, Drap1, AI837181, Ccdc85b, Gm31166, Map3k11, Pcnx3, Gm50315, Znrd2, Gm50387, Malat1, Gm37376, Frmd8, Cdca5, Zfpl1, Snx15, ENSMUSG00000084742, Batf2, Ehd1, Gm14963, Mir6989, ENSMUSG00000052188, Rps6ka4,
Ccdc88b, Esrra, Kcnk4, Vegfb, Otub1, Rcor2, Spindoc, ENSMUSG00000099923, Zfta, 9830166K06Rik, Slc3a2, Gm25855, Gm25894, ENSMUSG00000108414, Wdr74, Tmem179b, Polr2g, Bscl2, Lrrn4cl, Tut1, Eef1g, Gm50321, Gm50343, Gm50345, ENSMUSG00000064032,
Dagla, Lrrc10b, Sdhaf2, Cpsf7, Ddb1, Tkfc, Cd5, A430093F15Rik, Slc15a3, ENSMUSG00000118027, Tmem132a, Prpf19, Zp1, Ccdc86, Ms4a19, Ms4a7, Gm28935, Ms4a6b, ENSMUSG00000100529, Ms4a6d, Mrpl16, Stx3, Patl1, Or5a3, Dtx4,
Gm47242, Lpxn, Tle4, Gm50348, Vps13a, ENSMUSG00000046388, Foxb2, Gcnt1, Zfand5, Gm3443, 2410080I02Rik, Klf9, Mamdc2, Apba1, Gm50308, Tjp2, Smarca2, Glis3, Cdc37l1, Plgrkt, Uhrf2, Prkg1, ENSMUSG00000114443, Sgms1, Minpp1,
Gm54639, Ankrd22, Stambpl1, Gm50239, Slc16a12, Pank1, Kif20b, Hectd2, Ppp1r3c, Tnks2, Fgfbp3, Btaf1, A330032B11Rik, Cpeb3, Marchf5, Gm25268, Kif11, Fra10ac1, Hells, Sorbs1, Aldh18a1, Gm27042, Tctn3, Entpd1, Tm9sf3,
Pik3ap1, Lcor, Frat1, Rrp12, Avpi1, Zfyve27, R3hcc1l, Gm16541, Cnnm1, Gm47936, Got1, ENSMUSG00000025194, 4933403J19Rik, Cwf19l1, Scd3, Gm50323, Scd4, Sec31b, Kazald1, Tlx1, Lbx1, ENSMUSG00000100417, Btrc, ENSMUSG00000114673, Pprc1,
Nolc1, Cuedc2, Sufu, As3mt, Cnnm2, Nt5c2, Taf5, Pdcd11, Atp5mk, Calhm2, Sh3pxd2a, Gm19557, Slk, Gm50281, Sfr1, Cfap43, Gsto1, Cfap58, Xpnpep1, Gm30381, Add3, 1700001K23Rik, Gm36339, ENSMUSG00000097636, Dusp5,
Gm50394, Tcf7l2, Ccdc186, Ablim1, Gm50440, ENSMUSG00000053117, Prlhr, Fam171a1, Meig1, Dclre1c, Suv39h2, Fam107b, ENSMUSG00000087355, Frmd4a, Optn, Dhtkd1, ENSMUSG00000087485, Usp6nl, ENSMUSG00000118578, Gm13391, Celf2, Taf3, Gm13261, Gm26478, ENSMUSG00000083900,
Gm37730, Gm37975, Pfkfb3, Rbm17, Il15ra, ENSMUSG00000080801, Pter, Rsu1, Gm13270, Hacd1, Stam, Stamos, Mrc1, Cacnb2, ENSMUSG00000075525, Bmi1, 4921504E06Rik, Etl4, Il1rn, Gm13415, Gm13459, Cacna1b, Ehmt1, Zmynd19, Nrarp,
Grin1, ENSMUSG00000083043, Ajm1, Fcna, Nacc2, ENSMUSG00000087595, Tmem250, Gpsm1, Agpat2, Surf6, Rxra, Barhl1, Ntng2, 6530402F18Rik, Med27, ENSMUSG00000048316, Cercam, Gle1, Dync2i2, Pkn3, Endog, Spout1, Crat, Ptpa, Ier5l,
9330198N18Rik, Ntmt1, Asb6, BC005624, Usp20, Ass1, Exosc2, Abl1, Nup214, ENSMUSG00000050592, Uck1, Swi5, Golga2, Ciz1, St6galnac4, Eng, Ttc16, Ptrh1, Lrsam1, Gm13537, Mvb12b, ENSMUSG00000086904, Pbx3, Pdcl, Zbtb6,
Crb2, Gm13556, Lhx2, Gm25081, Nek6, ENSMUSG00000108210, ENSMUSG00000085201, Mir181a-2, Mir181b-2, Gm13474, Wdr38, ENSMUSG00000085755, Scai, Zeb2, Gm13467, ENSMUSG00000085357, Rbm43, Stam2, Tank, Psmd14, Cers6, Dhrs9, Bbs5, Tlk1, Gm13632,
Hat1, Dlx2, Hoxd11, Hoxd10, Hoxd9, Gm28793, ENSMUSG00000052371, Hoxd3, Haglr, Hoxd1, Mtx2, ENSMUSG00000089015, Nfe2l2, E030042O20Rik, Agps, Fkbp7, Plekha3, Ccdc141, Sestd1, Gm13943, Cwc22, Ube2e3, Neurod1, Dnajc10, Nckap1,
Gm13686, Tfpi, Clp1, Ypel4, Timm10, Or4c123, Ptprj, ENSMUSG00000085471, Fnbp4, Ptpmt1, ENSMUSG00000091037, Gm13778, Psmc3, Spi1, Ddb2, Arfgap2, Ckap5, Mdk, Dgkz, Slc35c1, Ext2, Alkbh3os1, Hsd17b12, Api5, Iftap,
ENSMUSG00000085417, Trim44, Fjx1, Nat10, Caprin1, ENSMUSG00000076234, Gm13875, Gm13876, Fbxo3, 4931422A03Rik, Hipk3, Cstf3, Rcn1, Bdnf, Gm20638, Lin7c, Nop10, ENSMUSG00000096764, Emc4, Fmn1, Dph6, Gm13972, Cdin1, Gm13977, G630016G05Rik,
ENSMUSG00000086328, Fam98b, Rasgrp1, Thbs1, Gm13986, Gpr176, Eif2ak4, Ankrd63, Plcb2, Ccdc9b, Phgr1, Rpusd2, Rad51, Rmdn3, Vps18, Rtf1, Ehd4, Zfp106, Haus2, Lrrc57, Lcmt2, Trp53bp1, Ppip5k1, Hypk, ENSMUSG00000081967,
Spg11, B2m, Gatm, Spata5l1, Coxfa4l3, Sema6d, Slc24a5, Myef2, Shc4, Eid1, Galk2, Atp8b4, Usp50, Ap4e1, Ncaph, Dusp2, Fahd2a, Morrbid, Gm14010, Zc3h8, Polr1b, Il1a, ENSMUSG00000086637, Nop56, Snord110,
Cenpb, Rnf24, Prnd, Slc23a2, Gm14051, Tmem230, Pcna, ENSMUSG00000087377, ENSMUSG00000086250, Gpcpd1, Mcm8, Trmt6, Gm14210, Kif16b, Snx5, Mgme1, Zfp133-ps, Smim26, Dtd1, Insm1, Ralgapa2, Gzf1, Napb, Cstdc2, Entpd6,
Fkbp1a, ENSMUSG00000087433, Fam110a, Slc52a3, Scrt2, Srxn1, Tcf15, Sox12, 6820408C15Rik, Zcchc3, Defb26, H13, Foxs1, Dusp15, ENSMUSG00000082283, Nol4l, Commd7, Dnmt3b, ENSMUSG00000079000, Efcab8, ENSMUSG00000083732, Cbfa2t2, 1700003F12Rik, Necab3, Chmp4b,
a, Map1lc3a, Ncoa6, Trpc4ap, Eif6, Gm16098, Cep250, Ergic3, 6430550D23Rik, Spag4, Cpne1, Rbm12, Gm28036, Rpl21-ps9, ENSMUSG00000088637, Gm14173, ENSMUSG00000076230, Epb41l1, Gm14224, Dlgap4, ENSMUSG00000074629, Rab5if, 5430405H02Rik, Sla2, Manbal,
Src, Blcap, Ctnnbl1, Tti1, Rprd1b, Tgm2, Lbp, Snhg17, Gm25129, Gm14221, Chd6, Gm45447, Srsf6, Ift52, Gdap1l1, Ttpal, Pkig, Semg1, Slpi, Dnttip1, Wfdc3, Pltp, Zfp335, Zfp335os, Cd40,
1700025C18Rik, Elmo2, Trp53rka, Gm11461, ENSMUSG00000085129, Trp53rkb, Ddx27, ENSMUSG00000087684, Ptpn1, ENSMUSG00000092849, Pard6b, Nfatc2, Zfp64, ENSMUSG00000086348, Zfp217, Rae1, Rbm38, Ctsz, Gm14325, Gm14326, Zfp971, Ppp1r3d, Fam217b, Hrh3, Lama5,
Mrgbp, Fndc11, Helz2, Zgpat, Arfrp1, Uckl1, Zfp512b, Tcea2, Hey1, Gm37647, Tpd52, Zbtb10, Gm17806, ENSMUSG00000088004, Pag1, Gm38335, Myef2l, Fabp4, Fabp12, Snx16, Ca13, Cyp7b1, Pde7a, Nceh1, Fndc3b,
Gm26040, Gm38066, Sec62, ENSMUSG00000097786, Mir7008, Zmat3, Dcun1d1, ENSMUSG00000085655, Anxa5, 1810062G17Rik, Mir7009, Afg2a, Nudt6, Spry1, Gm42922, Gm43820, Gm5148, 1700017G19Rik, Pgrmc2, Jade1, D3Ertd751e, Sclt1, Slc7a11, ENSMUSG00000102715, Gm37199,
Elf2, ENSMUSG00000104241, Naa15, Maml3, ENSMUSG00000104161, ENSMUSG00000102510, Gm10293, Nhlrc3, Proser1, Gm42608, Rnf13, Tsc22d2, Siah2, 4930593A02Rik, Mbnl1, Gm37488, Gm36985, Dhx36, 4931440P22Rik, Mir8120, Ccnl1, Gm37305, Rsrc1, Mlf1, Gfm1,
Rarres1, ENSMUSG00000103718, Gm25919, 4930402C01Rik, Schip1, Kpna4, Rapgef2, 6430573P05Rik, Etfdh, 4930579G24Rik, Gask1b, Pdgfc, ENSMUSG00000074513, Rps3a1, Gm37933, Dclk2, Fcrl5, Ntrk1, Bcan, Gpatch4, Iqgap3, Sema4a, ENSMUSG00000103304, Lmna, Gm37584,
Mex3a, Ubqln4, Lamtor2, Khdc4, Gm43714, Gm17146, Syt11, ENSMUSG00000078684, Gon4l, Msto1, Fdps, Thbs3, Muc1, Slc50a1, ENSMUSG00000086389, Zbtb7b, Pygo2, Pmvk, Il6ra, Gm42809, Tpm3, Slc39a1, Crtc2, Snapin, S100a6,
S100a8, ENSMUSG00000104135, S100a11, Tuft1, ENSMUSG00000085250, Gm15264, Cgn, Psmb4, Selenbp1, Rfx5, Gabpb2, Gm16740, Cdc42se1, Mllt11, Bnipl, Arnt, Ctss, Adamtsl4, Anp32e, Otud7b, H3c15, Gm20632, ENSMUSG00000106587, Gm20633, H3c14,
ENSMUSG00000105610, H3c13, ENSMUSG00000097299, ENSMUSG00000097539, ENSMUSG00000074398, ENSMUSG00000087610, Rbm8a, 6330549D23Rik, Pex11b, Gm42957, Bcl9, Zfp697, Gm43121, Man1a2, ENSMUSG00000106227, Ptgfrn, Cd2, Gm43467, Gm42941, Atp1a1, Tspan2, Tspan2os, Sike1, Trim33, Gm25199,
Gm10964, Hipk1, Gm15471, Ptpn22, ENSMUSG00000088016, ENSMUSG00000104973, Lrig2, ENSMUSG00000105659, Slc16a1, Gm29560, Gm24223, Rhoc, Wnt2b, 4930564D02Rik, Ddx20, Gm43848, Gm43329, Gm43331, ENSMUSG00000104835, ENSMUSG00000000562, Gm53046, ENSMUSG00000074344, Wdr77, Atp5pb, Gm42890,
Dennd2d, 2010016I18Rik, Gm43070, Lrif1, Strip1, ENSMUSG00000078604, Ahcyl1, Csf1, ENSMUSG00000106426, Gstm2, Gstm1, Sypl2, ENSMUSG00000105961, Gm12525, Cfap276, Elapor1, Stxbp3, Eeig2, Dph5, A930005H10Rik, Vcam1, Gm26544, Slc72a1, Ptbp2, F3,
Gm43823, Gm43158, ENSMUSG00000057359, Mir760, ENSMUSG00000105057, Gm4610, Bcar3, Gm43568, Usp53, Sec24d, ENSMUSG00000105784, Snora24, ENSMUSG00000104960, Gm43010, Gm42514, Ank2, Larp7, Zgrf1, Neurog2, Tifa, Pitx2, Rrh, Gar1, Sec24b, Rpl34,
Gm42997, Cyp2u1, ENSMUSG00000097761, Aimp1, Tbck, Cenpe, Bdh2, Slc9b2, Cisd2, Ube2d3, 4930539J05Rik, Gm43428, Gm5281, Gm9408, Gm42822, ENSMUSG00000106439, Lamtor3, Gm43689, Adh1, ENSMUSG00000105396, Pdlim5, Gm43612, Gm33651, Gm43616, Gm38006,
Gm43445, Lmo4, Selenof, Hs2st1, Clca4b, Odf2l, Syde2, Rpf1, 4930503B20Rik, Prkacb, ENSMUSG00000105698, Gipc2, ENSMUSG00000097293, Dnajb4, Fubp1, Miga1, 4930482G09Rik, Lrriq3, Fpgt, Negr1, ENSMUSG00000085084, Zranb2, ENSMUSG00000105834, Ptger3, Wls,
ENSMUSG00000055216, ENSMUSG00000085295, Sdcbp, Nsmaf, Chd7, Asph, Plekhf2, Ccne2, Dpy19l4, Pdp1, 1700123M08Rik, ENSMUSG00000085027, Pip4p2, Tmem64, Ripk2, Parail, 4930480G23Rik, Ttpa, Nkain3, Faxc, Gm11915, Bach2, Casp8ap2, Mdn1, Ankrd6,
Rragd, C9orf72, ENSMUSG00000084828, Dnaja1, Mir207, Gm25637, Aqp3, Dcaf12, Enho, Gm12406, Dctn3, Arid3c, Sigmar1, Dnajb5, Atosb, ENSMUSG00000096974, Tesk1, ENSMUSG00000087142, Tpm2, Hint2, Ccin, Zcchc7, Zbtb5, Tomm5, Exosc3,
Stra6l, Tmod1, Foxe1, ENSMUSG00000087383, Tbc1d2, Anks6, Galnt12, Col15a1, Pgap4, Rnf20, Nipsnap3b, Mexis, Rps15a-ps8, Tmem38b, n-R5s185, Zfp462, Gm12507, Elp1, Abitram, Epb41l4b, Svep1, Mir3095, Gm12596, Inip, ENSMUSG00000073843,
Bspry, Alad, Rgs3, Col27a1, Atp6v1g1, Tmem268, Tnfsf15, Tnfsf8, Trim32, Tlr4, Ttc39b, Snapc3, Gm25899, Bnc2, Rraga, Ifna-ps1, Cdkn2a, Cdkn2b, Ift74, Mysm1, ENSMUSG00000086251, Hook1, 9530080O11Rik, Cyp2j6, Cyp2j9,
ENSMUSG00000085710, Foxd3, Jak1, Gm25124, E130102H24Rik, Leprot, Sgip1, Fyb2, Usp24, Dhcr24, Cimap2, ENSMUSG00000085581, Lrrc42, Ift25, Lrp8, Tut4, 8030443G20Rik, Nrdc, Mir761, Osbpl9, Ttc39a, Ttc39aos1, Cdkn2c, Elavl4, Cmpk1,
Gm24045, Efcab14, Atpaf1, Mob3c, Nsun4, Mast2, Nasp, ENSMUSG00000086890, Dynlt4, Btbd19, Plk3, Kif2c, ENSMUSG00000094405, Ipo13, Ebna1bp2, Cfap57, P3h1, AU022252, Rimkla, Nfyc, Zfp69, Cap1, Mfsd2a, ENSMUSG00000086443, Mycl,
Bmp8a, Macf1, Mir6398, Akirin1, Inpp5b, Yrdc, 1110065P20Rik, Gnl2, Dnali1, Snip1, Meaf6, Gm12932, Oscp1, Lsm10, Adprs, 5730409E04Rik, Zmym4, Phc2, Gm12968, Rnf19b, 1700086P04Rik, ENSMUSG00000087575, Zbtb8a, ENSMUSG00000082468, Khdrbs1,
Gm12967, ENSMUSG00000099322, Ptp4a2, Spocd1, Pef1, Fabp3, ENSMUSG00000073752, Zcchc17, Snrnp40, Nkain1, Sdc3, Ptpru, Mecr, Oprd1, ENSMUSG00000080597, Taf12, Snora16a, Snhg12, ENSMUSG00000105911, ENSMUSG00000080615, Rcc1, Smpdl3b, Ppp1r8, Fam76a, Fgr,
Tmem222, Tent5b, Trnp1, Nr0b2, ENSMUSG00000093031, Arid1a, Rps6ka1, Gm22523, Dhdds, Cd52, Cep85, Cnksr1, Zfp593, Extl1, Maco1, Runx3, ENSMUSG00000086884, Gm37270, Nipal3, Gm13006, Eloa, ENSMUSG00000059291, Hnrnpr, C1qb, C1qc,
ENSMUSG00000085833, ENSMUSG00000101493, Usp48, Sh2d5, Kif17, Pla2g5, Pla2g2e, Micos10, Capzb, ENSMUSG00000087943, ENSMUSG00000092909, Gm52956, Mrto4, Emc1, Rcc2, Padi1, 4930515B02Rik, Gm13031, Mfap2, Necap2, Gm13074, Zbtb17, Tmem82, Slc25a34, Casp9,
Ctrc, Fhad1, Prdm2, Vps13d, Tnfrsf1b, Tnfrsf8, Zfp268, Zfp984, Gm20707, Agtrap, Disp3, Srm, Dffa, Kif1b, Slc25a33, Spsb1, Gm13067, Eno1, Slc45a1, Errfi1, 1700045H11Rik, Park7, Tnfrsf9, Gm23405, Per3,
Dnajc11, Phf13, Gm9768, Zbtb48, Nol9, Tas1r1, Plekhg5, Espn, Hes2, ENSMUSG00000081544, Acot7, Gpr153, Icmt, Gm13645, ENSMUSG00000090057, Gm25880, Smim1, Tprg1l, Plch2, Ski, Prkcz, Gnb1, Mib2, Fndc10, Ssu72,
Atad3a, Atad3aos, Tmem278, Mxra8os, Dvl1, Acap3, Pusl1, Gm16008, Perm1, Plekhn1, Samd11, ENSMUSG00000111895, ENSMUSG00000105800, Cyp51, Dbf4, Slc25a40, Abcb1a, Abcb1b, Gm5106, Tmem243, Elapor2, Gm15734, Pclo, Hgf, Sema3c,
Gm42660, Fgl2, Orc5, 6030443J06Rik, Srpk2, ENSMUSG00000105987, Tomm7, Snhg26, Hycc1, Klhl7, Nup42, Abcb8, Slc4a2, Fastk, Tmub1, ENSMUSG00000105858, Agap3, ENSMUSG00000104190, Asb10, Nub1, Prkag2os1, Galnt11, ENSMUSG00000054116, Actr3b, Paxip1

Transcription factor: Usf2 (upstream transcription factor 2)
